ICD10:Q56
Homo sapiens, DISEASES (Jensen lab), knowledge channel; confidence from 1 to 5

Genes annotated directly (2):
- HSD17B3 (hydroxysteroid 17-beta dehydrogenase 3): confidence 5, MedlinePlus | confidence 4, UniProtKB-KW
- LHCGR (luteinizing hormone/choriogonadotropin receptor): confidence 5, MedlinePlus

Genes annotated directly: confidence 4, UniProtKB-KW (6):
- AMH (anti-Mullerian hormone)
- AMHR2 (anti-Mullerian hormone receptor type 2)
- AR (androgen receptor)
- NR3C1 (nuclear receptor subfamily 3 group C member 1)
- SRD5A2 (steroid 5 alpha-reductase 2)
- CYP19A1 (cytochrome P450 family 19 subfamily A member 1)
